Organism: Drosophila melanogaster
Source: Gene Ontology annotations
Aspect: biological process
Evidence codes: IBA biological aspect of ancestor; IDA direct assay; IEA electronic annotation; IMP mutant phenotype; ISS sequence or structural similarity; NAS non-traceable author statement

Genes annotated directly (8):
- BCAS2 (BCAS2): involved in, IMP PMID:23249746; IEA
- CG6418 (uncharacterized protein): involved in, IBA
- Cpsf5 (Cleavage and polyadenylation specific factor 5): involved in, IBA; IEA
- fl(2)d (female lethal d): involved in, IMP PMID:27919077; IBA
- Flacc (Fl(2)d-associated complex component): involved in, IMP PMID:29535189; IMP PMID:29555755
- Lsm10 (Lsm10): involved in, IDA PMID:19620235
- Psi (P-element somatic inhibitor): involved in, IDA PMID:11782446; IBA
- tra2 (transformer 2): involved in, NAS PMID:1674449; IMP PMID:2493992

Genes annotated directly: involved in, IEA (28):
- snama (something that sticks like glue)
- Caper (caper)
- heph (hephaestus)
- su(w[a]) (suppressor of white-apricot)
- nxf2 (nuclear RNA export factor 2)
- sm (smooth)
- LS2 (Large Subunit 2)
- CG8833 (uncharacterized protein)
- CG4119 (uncharacterized protein)
- Srrm1 (Serine-arginine repetitive matrix 1)
- tho2 (tho2)
- Ire1 (Inositol-requiring enzyme-1)
- scaf6 (SR-related CTD associated factor 6)
- thoc7 (thoc7)
- Usp39 (Ubiquitin specific protease 39)
- tra (transformer)
- ldbr (lariat debranching enzyme)
- Tdrd3 (Tudor domain containing 3)
- CG10418 (uncharacterized protein)
- CG9346 (uncharacterized protein)
- Smn (survival motor neuron)
- sbr (small bristles)
- btz (barentsz)
- LSm1 (Like Sm 1)
- Sf3a1 (Splicing factor 3a subunit 1)
- U2af50 (U2 small nuclear riboprotein auxiliary factor 50)
- Ssu72 (Ssu72 CTD phosphatase)
- Spf30 (Splicing factor 30)

Genes annotated directly: involved in, ISS (4):
- CG11980 (uncharacterized protein)
- Clp (Clipper)
- Cmtr1 (Cap methyltransferase 1)
- Rbp4 (RNA-binding protein 4)

Further genes annotated to more specific terms (267):
abs, Acn, aft, angel, Aptx, Ars2, B52, barc, beag, Brr2, bru1, bru2, bru3, Bug22, Bx42, c12.1, cactin, caz, cbc, Cbp20, Cbp80, Cdc27, Cdc2rk, Cdc5, CG10077,
CG10324, CG10333, CG10466, CG10907, CG10948, CG11586, CG11808, CG11964, CG12204, CG12320, CG12343, CG13625, CG13807, CG13850, CG14443, CG14641, CG15084, CG15160, CG15570, CG15747, CG1622, CG1677, CG16865, CG17168, CG17187,
CG17266, CG17764, CG17768, CG1896, CG1965, CG2021, CG2685, CG2931, CG30122, CG31368, CG31922, CG3198, CG3225, CG3294, CG34313, CG34334, CG3436, CG42724, CG4291, CG44249, CG4849, CG4887, CG4896, CG4935, CG5641,
CG5808, CG5877, CG5986, CG6015, CG6066, CG6179, CG6209, CG6610, CG6674, CG6686, CG6695, CG7102, CG7483, CG7544, CG7564, CG7741, CG7747, CG7907, CG7974, CG8435, CG8565, CG9018, CG9213, CG9344, CG9667,
Cpsf100, Cpsf160, Cpsf6, Cpsf73, crn, CstF50, CstF64, Cwc25, cyp33, Cypl, Dhx15, Dim1, ecd, Es2, exu, fand, Fip1, FLASH, Gem2, Gem3, Gem4b, Gem4c, Gld2, Glos, Hel25E,
hfp, hoip, holn1, hrg, Hsc70-4, icln, Imp, kin17, l(1)10Bb, l(2)37Cb, lark, lost, Lsm11, LSm3, LSm7, mago, mahe, mdlc, Mfap1, Moca-cyp, mRNA-cap, MTPAP, Mtr4, ncm, Neos,
nito, noi, nonA, obe, pAbp, Pabp2, Pcf11, pea, Pep, Phf5a, Pnn, PQBP1, Prp16, Prp18, Prp19, Prp3, Prp31, Prp38, Prp39, Prp40, Prp4k, Prp5, Prp6, Prp8, ps,
qkr58E-1, qkr58E-2, Rbp1, Rbp1-like, Ref1, REG, rig, Rm62, Rnmt, Rnp4F, RnpS1, Rox8, Secp43, SF1, SF2, Sf3a2, Sf3b1, Sf3b2, Sf3b3, Sf3b5, Sf3b6, sip1, Slbp, Slu7, SmB,
SmD1, SmD2, SmD3, SmE, SmF, Smu1, snf, snRNA:U11, snRNA:U12, snRNA:U1:21D, snRNA:U1:82Eb, snRNA:U1:95Ca, snRNA:U1:95Cb, snRNA:U1:95Cc, snRNA:U2:14B, snRNA:U2:34ABa, snRNA:U2:34ABb, snRNA:U2:34ABc, snRNA:U2:38ABa, snRNA:U2:38ABb, snRNA:U4:25F, snRNA:U4:38AB, snRNA:U4:39B, snRNA:U4atac, snRNA:U5:14B,
snRNA:U5:23D, snRNA:U5:34A, snRNA:U5:35D, snRNA:U5:38ABa, snRNA:U5:38ABb, snRNA:U5:63BC, snRNA:U6:96Aa, snRNA:U6:96Ab, snRNA:U6:96Ac, snRNA:U6atac, snRNA:U7, snRNP-U1-70K, snRNP-U1-C, SNRPG, Spf45, Spx, sqd, Srp54, SRPK, Srpk79D, Srrm234, su(f), Sxl, Sym, Syp,
Tango4, tbrd-1, tsu, U2A, U2af38, U4-U6-60K, ubl, Veneno, Wdr33, wisp, wmd, x16, ymp, yps, Ythdc1, ytr, Zn72D

GO term: mRNA processing
Any process involved in the conversion of a primary mRNA transcript into one or more mature mRNA(s) prior to translation into polypeptide.
Identifier: GO:0006397
Parent terms: is a RNA processing; is a mRNA metabolic process
Child terms with annotated genes: mRNA splicing, via spliceosome (255); 7-methylguanosine mRNA capping (5); mRNA 3'-end processing (29); mitochondrial mRNA processing (3)
